CTD Gene-Disease Associations
Organism: Homo sapiens
Source: Harmonizome
Disease-gene interactions from manually curated literature

AVP (Shy-Drager Syndrome; OMIM mapping confirmed by DO. [LS]. (Human Disease Ontology, DOID_4752))
LMNA, CAV1, PPP1R3A, AKT2, PPARG (Lipodystrophy, Familial Partial)
SPPM, MYH7 (SCAPULOPERONEAL MYOPATHY, MYH7-RELATED)
CACNA1A (Hemiplegic migraine, familial type 1)
TFAM, PPARGC1A, NRF1 (Bowen's Disease)
PER2 (Advanced Sleep-Phase Syndrome, Familial)
IGBP1 (Corpus Callosum, Agenesis of, with Mental Retardation, Ocular Coloboma, and Micrognathia)
DRD3 (Tremor hereditary essential, 1)
ABCA5 (Hypertrichosis Terminalis, Generalized, with or without Gingival Hyperplasia)
MEN1, CDC73 (Hyperparathyroidism 1)
MYO6 (DEAFNESS, AUTOSOMAL DOMINANT 22;DFNA22 DEAFNESS, AUTOSOMAL DOMINANT 22, WITH HYPERTROPHIC CARDIOMYOPATHY,)
MESP2 (SPONDYLOCOSTAL DYSOSTOSIS 2, AUTOSOMAL RECESSIVE)
GJB6 (Deafness, Autosomal Dominant 3B)
CACNA1F (Cone-Rod Dystrophy, X-Linked, 3)
HCVS (Coronaviridae Infections)
HSPG2 (Dyssegmental dysplasia)
ETM2 (Tremor hereditary essential, 2)
DNM1L (Optic atrophy 5)
PRD (RETINAL DYSPLASIA, PRIMARY)
MPZ (Charcot-Marie-Tooth disease, Type 2I)
HPC5 (Prostate Cancer, Hereditary, 5)
SCP2 (LEUKOENCEPHALOPATHY WITH DYSTONIA AND MOTOR NEUROPATHY)
SLC38A8 (Foveal Hypoplasia and Anterior Segment Dysgenesis)
DARS2 (Leukoencephalopathy with Brainstem and Spinal Cord Involvement and Lactate Elevation)
HP, CRP, CP (Pasteurellaceae Infections)
GDI1 (Mental Retardation, X-Linked 3)
SLC2A10 (Arterial Tortuosity Syndrome; A connective tissue disease that is characterized by elongation and generalized tortuosity of the major arteries including the aorta. (Human Disease Ontology, DOID_0050645))
POMP (Keratosis Linearis with Ichthyosis Congenita and Sclerosing Keratoderma)
PBC3 (Biliary Cirrhosis, Primary, 3)
CCT5 (Neuropathy, Hereditary Sensory, with Spastic Paraplegia, Autosomal Recessive)
